Set: Anterior hypothalamic nucleus
Species: Mus musculus
Database: Enrichr library Allen Brain Atlas
Set type: genes expressed above or below the brain average in a brain structure
Resource: http://www.brain-map.org/

Up-regulated or higher (492):
Wsb1 Mfap2 Ifit1bl2 Cdkn2c Zmym5 Cyp26a1 Tyrp1 Cd200 Nenf Hdc Tars1 Npr2 Nlrx1 Kcnv2 Parp8 Vps11 Or56a4 Coq8b Smtn Dapk2 Dppa4 Muc13 Tnfrsf11b Mesd Cep120
Hoxd10 Cep295nl LOC728392 Entpd1 Grtp1 Nol3 Atoh1 Spink5 Frat1 Donson Ccn4 Cnot10 Mtmr10 Adgrg1 Slc8a3 Deptor Spint1 Zbtb5 Hdac11 Grhl2 Daxx Oxt Chrm5 Ddx55 Pik3ip1
Rmi1 Mttp Cbx5 Faim2 Ube2t Arhgap36 Vat1l Slc67a1 Il4 Otp Atxn7l3b Ulk3 Tmem176a Ifitm3 Dgkg Pcdh18 Gdpd2 Sdsl C1galt1 Pgrmc1 Senp7 Kansl1 Rbmx2 Adamts18 Hnrnpd
Peg10 Ssh3 Canx Brd3 Tfcp2 Btg3 Cadm1 Cd8b1 Gpx1 Rasgrf2 Tex28 Sell Cxcl10 Trh Qrfp Cpa1 Pmch Mmrn1 Hsd17b13 Fam53a Amigo2 Tbc1d10c Cd320 Hap1 Pnoc
Odad4 Glg1 Pnck Nab2 Wdr6 Tm4sf20 Ddx19b Arl6 Ifne Sema4g Exoc3l2 Amacr Eid2b Kmt5c Gpx3 Rlbp1 Oprd1 Bcl2l10 Ears2 Mtx2 Sft2d2 Adam28 Aldoc Ecel1 Eef1b2
Efna2 Mogat2 Gad1 Irf1 Hoxa10 Hsd3b7 Gabrp Cnn2 Grin3a Nr5a1 Aadac Tubal3 Poldip3 S100pbp Ube2q2 Calb2 Hnf4a UGT2B10 Cog2 Tcea2 Ly96 Cdc7 Gpr101 Hes7 Morn1
Insl5 Slc16a10 Rtl3 Galnt1 Epo Golph3l Slc5a12 Art4 Castor1 Rtl5 Kazn Cd99l2 Tmem190 Fhl1 Galr1 Oxnad1 Immp2l Itga10 Trim66 Pcsk1n Rbbp6 Cdk20 Fezf1 Klhl15 Sigirr
Cybb Cish Tmem89 Asb4 Ipo9 Cd86 Igfbpl1 Avp Fasl Arhgap27 Maged1 Tril Spint2 Gpr22 Adgrg6 Tmprss11a Akr1b10 Map3k11 Prrc2b Camp Surf4 Usp29 Disp3 Glra3 Krt8
KIAA0895 Rab27a Pcdhb2 Tfap2e Rbbp8 Kprp Lrrc42 Cbln1 C16ORF52 Gabrg1 Or4k5 Apln P2rx2 SULT1C3 Calb1 Zcchc12 Ctxn2 Gpr149 Abcc9 Jmjd8 Prpsap1 Umod Nlrp5 Ascl2 Clrn3
Il27ra Fkbp6 P3h3 Tmem106c Pcbp4 Fxyd6 Anxa13 Arl10 Mlana Lgals12 Mef2a Gal Gjd4 Pkd1 Prmt2 Esr1 Efhd1 Dync2h1 Exosc7 Mpo SLC22A24 Stard3nl Dicer1 Ddx39a Hdac7
Gpr17 Bysl Cct6b Gpr50 Itih3 Galns Pomc Vax1 Nova1 Cyp1a1 Slc6a11 Spcs2 Yod1 Mypn Map3k15 Nupr1 Slc37a1 Camsap1 Calcr Spink8 Slc5a2 Scara5 Blcap Panx3 Erg
Col25a1 Arl5b Pusl1 Tll2 Bub3 Epm2aip1 Ankrd2 Zmym3 Sass6 Retn Marco Optc Tmprss11d Gnb3 Plscr1 Zan Alkbh8 Stag3 Eps8l1 Gtf3c5 Cd5 Gpld1 Magel2 Tead2 Csn2
Ppm1m N4bp2l1 Ttll12 Igf2bp1 Gad2 HIST1H2BI Slc29a3 Grb10 Pcdh8 Ccnj Usp27x Rnf139 Aga Pak3 Rxfp3 Peg3 ZNF267 Slc25a24 Daam1 Alkbh3 Magohb Dnase2a Recql5 Sult1b1 Smpd2
Atp13a4 Myl12b Amy2b Cdh4 Aspm Ncr1 Ece2 Rftn1 Rps21 Itgb6 Nfkbid Il10rb Golga5 Hemgn Pitpnm1 Sdf4 Slamf1 Mbl2 Nipsnap3a Gabrq Hook3 KIAA1024L Pkd1l1 Fam53c Tmem161b
Grik1 Gnai2 Rev3l Smtnl2 Rhbdd2 Zscan10 Ltf Acp2 Scg5 Scamp4 Meig1 Vps13c Lrrc45 Pcdhgc3 Zfp346 ZNF519 Gtf2h2 Chd1 Prpsap2 Htr3b Sod3 Rpl3l Amhr2 Mapk15 Lin28b
Mlc1 Rnpc3 Tra2b Ccdc78 Slc33a2 Samsn1 Get1 Drc10 Cnga4 Pcsk1 Lair1 Brd1 Gsta3 Pkhd1 Smc5 Zhx1 Six3 Glod5 Zdbf2 Nts Isl1 Etfa Tspan10 C9ORF152 Zcchc18
Agbl2 Arvcf Dcxr Eef2kmt Mettl22 Adamts1 Pcdh17 Masp2 Rabif Arr3 Ndn Alppl2 Colec11 Fbxo10 Tmed4 Hycc1 Cdhr2 Cul7 C20ORF141 Slc5a11 Atg10 Shq1 LOC102288414 Avil Ap4m1
Esyt3 Igbp1 Vangl2 Ints9 Taf12 Hal C5ORF42 Frmpd2 Kiss1r Mapkap1 Tmem86a Islr Fscn2 Ngb Adcyap1 Efcab9 Gpr85 Ikzf1 Gpc3 Gtf2h1 Tcea3 G6pc1 Hoxb8 Usp1 Tlr9
Erp29 Ripply3 Slc17a2 Ddx39b Anapc4 Sgsm1 Slc5a3 Thsd1 Alpk3 Tex22 RSPH3 Cartpt SERPINA1 Lancl1 Txndc5 Tmem128 Cldn22 Efna5 Nnat Cln3 Ssbp4 Foxb1 Mgam Baiap3 Pnma8b
Lgals2 Podxl2 Prkd3 Dlx1 C11ORF85 Kcnk16 Ndrg2 Pcyox1 Ctss Cinp Rd3 Gnl3l Usp11 Accs Nipal4 Tac2 Mtif2

Down-regulated or lower (511):
C1ORF116, Vti1a, C1qtnf5, Nhlrc1, KIAA1107, Cenpw, Dixdc1, Dnaaf10, Krt16, Fbxl15, F7, Wdr70, Qrich1, Rhoa, Chchd7, Star, Vax2, Ube2q1, Mccc1, Anks1, Kyat3, Adra1d, Cyp2s1, Med24, Pacsin3,
Ccdc33, Fgfbp3, Epha8, Gpr155, Zbtb35, Xaf1, Osr1, Timm10, Ppm1b, Dusp12, Rwdd1, Acer2, Cldn14, Eif4b, Utp14a, Eef1akmt1, TMEM110-MUSTN1, Rnf166, Eno1, Acsl4, Bap1, Zkscan6, Ddx18, Ptpre, Paqr9,
KIAA1522, Mgat3, Snf8, Mob4, Ankrd26, Vav2, Akap6, Atp13a1, Zfp212, Dexi, Bcor, Mip, Arhgef11, Nploc4, Clec4d, Krt76, Or51f2, Pacrg, Nsmce2, Dtl, Mybphl, Afap1, Yif1b, Kcnd1, Sf3b4,
Ehd3, Ankrd34c, Lman2, Tsen54, Unc50, Rbpj, Sh3pxd2a, Pcdhb16, KIAA0825, Mreg, C3ORF67, Ppp4r2, Notch1, Pnpt1, St3gal6, Taf1b, Slc25a37, Cdk16, Gpr151, C4ORF19, Cerk, Cdc42bpb, Ppp1r3d, Lrguk, Eif4e2,
Erf, C1ORF27, Zfp609, Faf1, Gramd2a, Abca6, Usp44, Bdp1, Rhobtb1, Hsd17b1, Krt13, Kcnc3, Apobec2, Arl6ip4, Sec23a, Pcyt1a, Trim33, Klhdc7a, Pfas, Exoc3l, Polg, Scn4b, Patj, Wdr44, Ppp3cc,
C8a, Ap1g2, Ibsp, Nr6a1, Fbxw7, Bag5, Robo3, Ttc39b, ZNF174, Plekha8, Pcgf3, Ccne1, Lsm14b, KIAA0586, Adam11, Mcm5, Arhgap10, Frmpd4, Dph1, Ikbkg, Bud13, Pomp, Nudt22, Nkiras1, Impa1,
Msl1, Ubac1, Plpbp, Pxmp4, P2rx4, Coil, Siah2, SLC35E2B, Prpf40b, Snx17, Nudt19, Trim16, Inpp5j, Lrrtm3, Lgi2, Gtf2h5, Atp6v1g1, Ncapd3, Gpr158, Evi5, Manea, Rai1, Pygo2, Mllt6, Mgat5,
Wdfy2, Tceal5, Trp53inp2, Uevld, Bms1, Reep1, Ttc23, Mbd1, Mlxip, Asgr1, Eif2a, Trnau1ap, Cenatac, Fn3k, Zar1, Rab3ip, Rab11fip5, Ksr1, Rapgef2, Larp6, Cdv3, Egln3, Polr1f, C2ORF43, Psme4,
Tnk2, Nqo2, Snx32, Fsd1l, Ccdc43, Khdc4, Pcdhb8, Nudt12, B3galt4, Ttc9, Wasf3, Med26, Skic2, Blzf1, Acvr1, Zc3h4, Prss36, Acat2, Slc25a47, Jmjd6, Epc1, C19ORF10, TCTE3, Clic3, Gnal,
Cops9, Tbp, Slc24a4, Krt222, Coq3, Smad1, Ubxn11, Arhgef37, Ppp1r3a, Kpna2, Kcng4, Kctd18, Anxa11, C11ORF95, Pgp, Mrps18a, Capn1, Zfp62, Atp5mg, Rhou, Wars1, Abt1, ZNF778, Stk39, C7ORF26,
Selenoi, Sgpl1, Smchd1, Akr1e1, Ubap1, Xtbd1, Ppp1r2, Sgms2, Fiz1, Nkiras2, Vps25, C11ORF87, Lpar3, Mfap3l, Mrpl49, Zkscan3, Map3k13, Atg16l1, Tlk1, C18ORF32, Sstr3, Cenpl, Ppargc1b, Zc3h7b, Barhl1,
Pde7a, Cript, Tradd, Kcnj11, Catsper2, ZNF266, Jak1, Glt1d1, Abcg1, Ccdc91, Ube2d1, Sack1d, Serf2, Ythdf1, Vps18, Ubxn8, Ipo7, Scn8a, Klhl38, Tk2, Nif3l1, Vma12, Kif3c, Acox3, Abo,
Nup214, Trim14, Scrt1, Nox1, Sucnr1, Diaph1, Plaa, Wtap, Wdtc1, Paip1, C12ORF5, Pccb, Fbxo33, Man2a1, Fut2, Golim4, Ube2g1, Asb13, Hexa, Pno1, Acox2, Cog6, Rnf181, Atg12, Herpud2,
Pinx1, Preb, Zc3hav1l, Alg1, Kif1c, Mre11a, Kcnn1, Ptcd3, Rpia, Myo1e, Smc1a, Bnip1, Ehbp1, Rc3h1, Ankrd12, Sgf29, Pitrm1, Myog, Ccdc66, Ehd2, Or51a7, Gab2, Asap1, Nfic, Rps19bp1,
Nrk, Tank, Coq8a, Prrt3, OR11A1, Septin5, BOD1L1, Larp4, Crybb2, Egr2, Socs4, Mapk13, Edem3, Ccdc85b, Slc6a8, Hdac9, Abcd2, Ctnna2, Ciapin1, Orc2, ZNF180, Pdrg1, Supt7l, Kdm3b, Hdx,
Nceh1, Itga5, Soat1, Antxr1, Efr3a, Mark1, Cybrd1, Psenen, Sgsh, C3ORF33, Sntn, Tmem216, Wls, Tomm22, Asxl1, Atxn3, Pop7, Jrkl, Poldip2, Napg, Htr2b, Casc3, Hhatl, LOC101928220, Tns4,
Ints6l, Agap3, Prdm2, Ackr5, KIAA2018, Ndufb2, Med23, B4galnt3, Igf1r, Prcp, Sclt1, Slc37a4, Ndc80, Gpr152, Scube2, Zfp341, Eaf1, Xpo4, Cpeb3, Prkag1, Dstyk, Exoc2, Hoxa9, C14ORF2, Tg,
Slc45a1, Pgs1, Zfp629, Coq10a, Ypel4, Arhgef19, Pih1d1, Itgb4, Apol8, Ipo11, Trim6, Fgd3, Trim23, C3ORF17, Cacng7, Sec14l4, Cpd, Mrs2, Lipe, Lrp12, Sec14l3, Hectd3, Zzz3, Dbp, Atp2c1,
Kbtbd7, Pls1, Cep164, Syt7, Ctr9, Rassf5, Pdcd10, KIAA0391, Rabep1, Sun2, Tfip11, Mcf2, Skp2, Jakmip2, Wdr17, Mix23, Vgll3, Fgf21, Fut9, Otop2, Slc35c1, Armc6, Traf2, Map1lc3a, Brpf1,
Blm, Rb1cc1, Cd2, Cdc42bpg, Tbx20, Dna2, Rps6ka3, Bri3, Lats2, Gnb5, Unc119b, Rgs6, Ofd1, Ptk7, Retsat, Dhx38, Gpr150, Wrn, Rgs7bp, Purg, Or5i1, Ltb, Ccdc102a, Trak1, Srsf4,
Tob2, Rbks, Adcy9, Lats1, Tiprl, Slc41a1, Spg11, Phlda2, Abhd6, Acot4, C6ORF47
